# G-protein beta/gamma-subunit complex binding

Organism: Sus scrofa
Source: Gene Ontology annotations
Aspect: molecular function
Evidence codes: IDA direct assay; IEA electronic annotation

Binding to a complex of G-protein beta/gamma subunits.

Genes annotated directly (1):
- PIK3R5 (phosphoinositide-3-kinase regulatory subunit 5): enables, IDA PMID:15611065

Genes annotated directly: enables, IEA (19):
- CETN2 (centrin 2)
- CETN3 (centrin 3)
- CETN4 (centrin 4)
- GNA11 (G protein subunit alpha 11)
- GNA12 (G protein subunit alpha 12)
- GNA13 (G protein subunit alpha 13)
- GNA14 (G protein subunit alpha 14)
- GNA15 (G protein subunit alpha 15)
- GNAI1 (G protein subunit alpha i1)
- GNAI2 (G protein subunit alpha i2)
- GNAI3 (G protein subunit alpha i3)
- GNAL (G protein subunit alpha L)
- GNAO1 (G protein subunit alpha o1)
- GNAQ (G protein subunit alpha q)
- GNAS (GNAS complex locus)
- GNAT1 (G protein subunit alpha transducin 1)
- GNAT2 (G protein subunit alpha transducin 2)
- GNAT3 (G protein subunit alpha transducin 3)
- GNAZ (G protein subunit alpha z)

Identifier: GO:0031683
Parent terms: is a protein-containing complex binding
